Organism: Homo sapiens
Source: Enrichr library Rummagene signatures
Set type: gene sets mined from supplementary tables of open-access papers
Resource: https://rummagene.com/

Labelled down (531):
ETV1, ARHGEF6, UBE2L6, CRABP1, H3C14, CAD, DTWD2, KIF21A, SLC43A1, OTX2, GRID2, GPRC5B, NBEA, CCL26, EIF2AK4, SERPINF1, PSAT1, PYGL, GALR2, ALDH1L2, FERMT1, JMJD1C, KIF5A, DTL, SLF1,
ZSCAN10, PPP1R1A, GPR63, TNMD, CLYBL, NALF2, MAGEB6B, SLC25A21, PREX2, UCHL1, CENPV, ADCY2, SASH1, UNC5D, PAK1IP1, TERF1, NUDT11, FAM209B, H2BC13, SYT2, GPR3, B3GALT5, AIF1, TBC1D4, ANKRD13B,
FOXD4L1, CFAP95, PLCH1, PF4, FGF16, CENPU, GDAP1, VAT1L, ATCAY, FOXD4L5, RND3, GJC3, CYTL1, GAL, PSIP1, PDE6G, MACF1, HPRT1, FLT1, NUP35, TMEM98, NANOGP1, LRP8, NPM3, PROK2,
CHAF1A, ATP8A1, SYN3, KIF5C, TOX3, CHRNA5, SMPDL3B, AK4, ZNF878, DCLK1, EXO1, ADAM23, BRIP1, GPC4, JAKMIP2, GRB14, LARGE2, DSEL, DOCK2, ATP1A3, BEX2, CACNG7, HAPLN3, RRAGD, GNPNAT1,
PAQR5, ADD2, ALDOC, RFLNB, CD320, CAVIN3, WNK3, FRMD5, NUDT15, LRRC34, PIM2, RAB39A, HBQ1, TCF15, FZD7, CCDC136, KAT6B, DPYSL2, ST6GAL1, NODAL, BEND4, SPRY1, WDR35, MGAT4C, SLC47A1,
FAM209A, FAT4, SFRP2, JPH1, BST2, RRAS2, BCOR, LRIG1, CNMD, PGM2L1, EIF4EBP1, IFITM2, ALPL, RAMP2, GFPT2, FLVCR1, BCAT1, ECSCR, RPL22L1, DSCC1, SEPHS1, GAP43, RAB38, TP53, CLGN,
STK39, BEND3, CACHD1, GEMIN2, HTR1D, THBS4, ARAP3, CCDC88A, TNRC6A, GNG4, HELLS, HYCC1, AASS, FOXD4L3, TXLNG, SYT6, KCNT2, KLHL3, STX1B, TEK, TMEM132D, GRPR, LIN7A, SEMA3A, PTPRG,
GRIA3, TMEM158, BUB1, SLCO3A1, MAP2K6, FAM216A, ZYG11A, TIMP4, ARMH4, GPM6B, CYYR1, SOX2, PVALB, MAGEB6, CNTN1, ACTA1, RRP15, FANCL, ETV5, MRAP2, PKN1, ZIC3, TNFRSF8, ALDH3A2, NUDT10,
ALDH1B1, ZIC2, SEPTIN3, DLGAP5, MFSD2A, RNF157, CHRDL1, LYAR, SPC25, PDZD4, ACADSB, FOXD3, CAMK1D, PRELID3A, STXBP1, RND2, SORD, ZNF770, PIPOX, MME, ITM2A, IDO1, MAPRE2, NID1, CLU,
MFGE8, GDPD2, ROR1, BMAL2, KDR, NXPE3, NEIL3, ATP1B2, CDCA7L, GABRA3, SIRT1, CCDC152, HIP1, BLVRA, GPR27, ETV4, ARRB2, GART, TCF7L1, TUBB4A, TTF2, BRINP1, CPXM1, FGF19, CACNA2D2,
COQ3, CHAC2, ADCY1, VRTN, FGD4, OXCT1, CDH2, GPR176, DDAH1, PCNA, DPYSL3, CECR2, CD109, MYO1E, RABGAP1L, CCDC138, SLC6A15, LRRC2, CXCR4, CER1, CCL2, DNAJB5, CCND1, GNG3, CPNE7,
AFF2, RNF125, SORBS1, SLC47A2, PRDM14, NOL11, NOLC1, MAGI2, EBPL, SNCA, PCYT1B, CCDC177, SHFL, B3GALT1, CPT1A, PPIL1, KLHL4, IGSF8, FZD9, SDC1, FAM124A, PLAAT1, NAP1L2, MLKL, CA14,
GNAL, PTPRZ1, IFITM1, ZNF880, NDC80, CDC7, PTBP2, ST8SIA3, DTD1, TSPAN2, ZNF398, OIP5, ELAVL2, ADAM22, NCAPG2, ZBTB3, CXCL5, SRPX, STARD9, PRICKLE1, MT1X, STK33, NELL2, LCK, PRKCQ,
AK4P3, TRIM2, SACS, SKA3, CNKSR2, JARID2, TACC2, WDHD1, TICRR, CYFIP2, ARHGAP42, TEX15, CHST6, NMRK2, FOXD4, STC1, RBP7, H3C13, WASF3, KIF11, ACSL4, TMEM132B, DEPDC1B, ETS2, PPAT,
NANOG, HESX1, CADM2, PLCB4, PTPRS, POLQ, NETO1, MT2A, WDR44, RECK, PIAS3, NRXN1, SALL2, GINS2, TMEM45A, FOXD4L4, OLFM1, FOXD4L6, LPAR3, EIF4E3, MAD2L1, KLKB1, RRP1B, NQO2, CLSPN,
SALL1, ACOXL, ATP1A2, BLM, MTHFD2, ABRAXAS1, DNMT3B, CYP2S1, HHLA1, HLTF, BEX1, ZNF280B, TRIB2, RAD54L, CEBPZ, TTC39C, AGMAT, ITGA6, KIF15, CHST5, GALNT3, UBE2S, FAM171B, P2RY1, TARS1,
CABYR, NKAIN1, NANOGP8, FEZF1, CAMKV, GINS1, GNPTAB, KNOP1, RPRML, UGT8, RPP25, MTHFD1, NOC3L, ST6GAL2, CRYGB, SCN8A, STEAP2, PMAIP1, VASH2, MDN1, NPTX1, POLR3G, SLC24A2, CAV1, MEGF10,
ZIC5, OLFM2, PDLIM3, THBS2, THY1, VCAN, SAMHD1, LMO7, CHST9, SGCB, HNRNPU, EXOSC5, GLI1, FAM229B, CDCA7, WNK2, GMNN, CALB1, CXCL6, CD200, KIF1A, OC90, PDK3, TRPC4, HS3ST5,
USP44, ADCYAP1R1, EXOSC2, IFITM3, NDUFAF2, JADE1, NEFL, GLI2, SLC20A1, CCDC112, FABP6, CDA, NMU, APOO, HOMER2, NAP1L3, CA8, VIM, FGFBP3, PAPSS2, UPK1A, TOX, SLC7A1, SLC1A5, RTKN2,
H3C15, CELF2, SYT14, AGPAT5, SCG5, DDB2, PRPS1, CDC6, LNP1, RUVBL1, GABRQ, IGSF1, ZDHHC22, IGSF21, TESC, DAB1, LRAT, CCDC141, TMEM131L, SNTB1, PCNX2, H1-1, POLR3K, ENPP2, SP4,
CYB561D2, SCML2, ETS1, CENPM, ZNF280C, FGF2, OSBPL6, YARS1, DPPA4, MCM6, LPAR4, ZNF483, ASNS, RGS10, MAMDC2, PIMREG, ORC1, UNC13A, UTP20, CHEK2, MNS1, PHC1, SCCPDH, PF4V1, NLN,
ACTN3, GLB1L3, PRIM1, GDF3, KCND2, PAK1

Set: PMC5692555-pnas.1708341114.sd02.xlsx-down-regulated SSEA-5-gene Name
Study: PMC5692555
